# neurotransmitter receptor internalization (GO:0099590)

Organism: Mus musculus
Source: miEAA, GO Annotations indirect mature

microRNAs (15):
mmu-miR-19a-3p mmu-miR-19b-3p mmu-miR-223-3p mmu-miR-297a-5p mmu-miR-297b-5p mmu-miR-297c-5p mmu-miR-30e-5p mmu-miR-324-3p mmu-miR-343 mmu-miR-425-5p mmu-miR-466d-5p mmu-miR-466i-5p mmu-miR-466k mmu-miR-466l-5p mmu-miR-9-5p
